Compound: PD017146
Species: Homo sapiens
Database: Probes & Drugs

Targets (8):
- ALOX5 (arachidonate 5-lipoxygenase): biochemical pActivity 5.44
- AURKA (aurora kinase A): biochemical pActivity 5.7
- AURKB (aurora kinase B): biochemical pActivity 5.34
- AURKC (aurora kinase C): biochemical pActivity 7.0
- CDK5 (cyclin dependent kinase 5): biochemical pActivity 4.48
- CDK5R1 (cyclin dependent kinase 5 regulatory subunit 1): biochemical pActivity 4.48
- GSK3-BETA: biochemical pActivity 4.5
- GSK3A (glycogen synthase kinase 3 alpha): biochemical pActivity 4.5
